Relations of Homo sapiens SCUBE2 in MSigDB transcription factor motif sets, through Pathway Commons

SCUBE2 has its expression controlled by HNF1A; LEF1; MAZ; NF1; POU2F1; TCF3; ZBTB14; ZEB1.